GO term: regulation of microtubule cytoskeleton organization
Species: Aspergillus nidulans FGSC A4
Database: Gene Ontology annotations
Description: Any process that modulates the frequency, rate or extent of the formation, arrangement of constituent parts, or disassembly of cytoskeletal structures comprising microtubules and their associated proteins.
Identifier: GO:0070507
Synonyms: regulation of microtubule cytoskeleton organisation; regulation of microtubule dynamics
Parent terms: is a regulation of microtubule-based process; is a regulation of cytoskeleton organization
Regulates: regulates microtubule cytoskeleton organization
Child terms with annotated genes: regulation of microtubule polymerization or depolymerization (5); regulation of spindle organization (3)
Aspect: biological process
Evidence codes: IEA electronic annotation; IMP mutant phenotype

Genes annotated directly (4):
- ANIA_05797 (inositol polyphosphate kinase VIP1): involved in, IEA
- hymA (Mo25 family protein hymA): involved in, IEA
- kipA (protein kipA): acts upstream of or within, IMP PMID:15563609
- teaA (protein teaA): acts upstream of or within, IMP PMID:18003978

Further genes annotated to more specific terms (7):
alpA ANIA_02874 ANIA_06978 ANIA_10478 eb1 nap1 stu1
